Organism: Homo sapiens
Source: Harmonizome dataset TargetScan Predicted Nonconserved microRNA Targets
Set type: microRNA
Association: target gene-microRNA associations predicted using nonconserved miRNA seed sequences
Measurement: association by computational motif search

Genes (703):
IK, LTF, SLC34A2, MPIG6B, RBP2, SLC5A2, CIB2, TMEM132E-DT, IRAG1, USP11, ADORA3, PADI2, CSPG4, PIRT, SPATA31C2, ARAP2, CD300LD-AS1, NXF1, FOXP3, PRCD, SIAH3, CCDC142, CSF1, ELMOD3, TYROBP,
ZNF655, MCL1, NHLRC3, ARPP21, ERAL1, NOS2, NAAA, CD82, CAMKK1, COX10, SPATA31F1, C3orf18, GRN, CC2D2B, PHF1, AOC2, BHLHE22, FAM124B, PCNX2, SPR, UGT3A1, FNIP2, XKRX, CHRM1, DCTN3,
CARNS1, KDELR1, RPS11, ASTN1, RPS24, LCN1, TWNK, FYN, CYB561A3, FAM193B, POLR2C, PRR13, RGS11, GRHL1, NGB, DUSP28, PIGU, TTC7A, CLDN9, MUC13, CDR2L, ZNF707, POLR3A, PPP2R2B, KCNMB1,
SLC37A2, SLC25A37, SESN2, PAX7, PHF19, SPARC, ALDOB, CLCN7, LRRN4, CDR2, BTBD18, GFAP, ALPI, TNFSF12, KCNJ5-AS1, DUSP3, CREB3, DBNL, CELSR3, STMN2, ACVRL1, WNK3, LRRC3, TREML4, VPS39,
MXD3, TMEM169, IL17C, SLC25A45, GSTM5, CPOX, ALPP, GFUS, SIM2, ANKLE1, LOC100506422, ETV3, SYCE2, CDK10, OLFML1, CDHR3, NAGA, RAVER1, DIPK2A, DAND5, DUSP15, PRKAR1B, FBXO36, CD4, MAB21L4,
IQSEC3, SULF1, RNF43, ORAI3, KRT3, HAAO, SLC22A12, SCARA5, ZNF764, SAP30BP, PIK3R6, OPRM1, KLHDC8A, NBL1, SLC35A2, NR5A2, CTXN2, IP6K2, CDIPT, ALPG, CTRB1, MICOS10-NBL1, RPS23, FAXDC2, LOXHD1,
GTF3C5, LINGO4, PKIG, L3MBTL2, TSPAN11, ADGRB1, CHRDL1, SLC25A29, RIMKLA, BMERB1, NTRK2, CCL21, NTRK3, LRRC25, MUC12, LSAMP, HNF1A, IFT140, SPSB4, ARMC8, TMEM86B, NECTIN1, ARK2N, SFT2D3, FOXI1,
B4GALNT3, GCK, MFNG, KCNC2, EVI5L, CDPF1, JOSD2, CSF3, PDZD7, TCF7, WNT6, NACC1, CMTR1, GPR146, DUOX2, AGAP3, ZFHX2, TNFRSF14, CD248, LCN2, RIMS4, SEC24C, HOXC6, KIAA0319L, PSD4,
DDX23, ZNRF1, SPDEF, NWD1, TLE3, ETNK2, PRMT2IP, MMGT1, ADRB3, NIBAN2, MAP1B, SNX27, HES7, LY6G6C, IGDCC3, SERPINF2, UPK2, USP35, PLXND1, ITGAX, PEAR1, MRPL54, LYPD3, FLOT2, OAF,
LHX1, EEF1AKMT3, ARHGAP30, KLHL18, STN1, IQSEC1, CLCF1, FRMD1, GRIK5, ETV4, FKBP8, HPS1, SLC38A7, GPRC5A, SFXN3, PFN1, CDKN1A, STK32B, FAM20C, PARVG, CHRNA7, CHRFAM7A, PRDM9, C22orf46P, CLEC12A,
PTPRS, TMBIM1, SPAG11A, SPAG11B, APBA2, UBXN7, GPKOW, PRKCD, TBC1D10A, HIVEP2, SLC52A2, ESS2, CDH5, CSRNP1, H1-10, PRKG2, SLC35A4, CACNG7, C14orf180, PLCH1, CLDN19, UBL4B, WSCD1, CERS3, NALF2,
SCARA3, DKK3, RHOB, NRSN1, UBAP2, DHRS11, CAMK1G, PALD1, SPINDOC, RBM4, BBLN, SNX30, SLC29A2, OTOF, DAAM2, FAM20A, PLEKHA6, ZBTB7C, LRP10, SEC13, ZNF517, TBC1D13, KANSL3, DRD2, PCNX3,
NHLH2, CCDC85A, ACP1, CELSR2, RCE1, RHPN1, PATE4, KIF26B, NDST3, FMO2, SUFU, SLC1A4, TTBK1, SCNN1D, ATPAF2, USP22, SYAP1, GRINA, CCDC3, RAB40C, BEAN1, CSRP1, SCN4B, DUOX1, COL1A1,
UXS1, ALDH7A1, CAMTA2, ARHGAP31, MAP4, SAPCD2, PNMA5, SHB, MS4A15, AK2, MMP24, EGFL7, LINGO3, ALDH5A1, ZNF345, MCTP2, EPB41L4A, MCPH1, LHFPL4, POLE3, RAX2, PPARD, C10orf55, PIK3IP1, SLC7A1,
FLJ44635, ZNF512B, CYGB, ATG10, DNM2, SEMA3F, STK40, INO80, ENC1, POLE, MYH10, EMID1, OTULINL, UNC13A, FAM222A, JAM3, BMP8B, LRRC56, TRIM48, CYP2S1, GJB2, SCARB1, SIN3B, ARHGAP39, USP47,
IQGAP3, PGAM1, GIMAP6, USP2, ARID3B, MCCC2, FBLN5, KIRREL3, CD300LB, TGIF2, RNF216, CD151, EIF2AK1, CDC42BPA, SPRYD3, RWDD2B, SH3GL1, EZH1, TK2, DDA1, HRC, GLG1, NHERF2, LMTK2, MAPK4,
ACTN4, ENGASE, SSTR5, ZFP91, DAZAP2, PLXNA1, STMN3, MTCL2, SLC20A1, RPL27A, TTYH3, CAB39L, KIAA0513, MFAP2, ZCCHC9, NAT16, SNX9, PGAM4, MMP19, SRGAP2, DYRK1A, MGLL, AK8, CDH1, UBE4A,
TPTE2, KRTAP4-4, SLC5A9, ZBTB5, CNOT1, GALNT13, SOX4, TNFRSF9, C11orf42, HECTD3, DCLK2, SNRPC, DENND4B, ADCY6, TREML2, RARA, PPP2R3B, BHLHE40, PEX26, CSNK1G2, TLCD3B, CLEC16A, PLEKHB1, ZZEF1, SLFN11,
SLFN13, RANBP3, RND3, ZSCAN18, ARHGEF11, FIS1, SLCO5A1, LAMP5, IL21R, CDHR1, PABPC1L2A, IRAK4, DEGS1, BNIP2, METTL9, IFIT2, C1QTNF1, PRPF3, BRD9, HDAC5, ARHGDIA, BAHCC1, ERBB4, PABPC1L2B, HAP1,
TOR4A, RIC8A, GRB2, NOP14, ST8SIA1, SDK2, TRIM44, SMLR1, TPD52L3, MYOZ1, CCDC140, ELOVL6, SP6, TMEM215, C6orf89, YBX2, KRT80, MEF2D, LY6H, VWA5A, BLTP3B, HLA-DRB5, LRRC18, HLA-DRB1, NUDCD3,
HLA-DRB3, TEP1, ABLIM2, PCDHGA7, MPP2, PCDHGB2, PCSK6, PCDHGB6, PCDHGA10, RETREG3, GPBP1, EMD, GBP4, PCDHGB7, PCDHGB1, RAB21, PDE6G, PCDHGA4, MRPS14, NT5C3B, PRRT2, PCDHGA5, POLR3G, F2RL1, PCDHGB4,
SERP2, PCDHGA1, PCDHGA12, PCDHGA3, PCDHGC3, N4BP1, TIMP2, PCDHGC4, PCDHGC5, RNF2, PPP1R9B, AAMP, PADI1, ZNF668, CARM1, ATP8B3, GPR156, AREL1, ANGEL1, FAM135B, IL18BP, FAM107A, PCDHGB5, NEXN, PCDHGA2,
PCDHGA11, IHH, PRPH2, PCDHGA6, PCDHGB3, PCDHGA8, TBC1D10B, LHFPL2, PAX5, CTIF, SCUBE3, PCDHGA9, SMIM13, DSC3, ZNF575, SEC61A2, GOLGA7B, APOC2, TNNT1, C8orf82, NIT1, SCAMP4, MAP6, MYPN, TSPYL6,
RTL6, ANO1, BTBD9, SSX2B, DEXI, GPC4, MRGPRF, KCNA4, FBXO41, FCGR1A, UQCRQ, SMIM43, RTL10, MCM9, SSX2, XPNPEP2, HRAS, PPDPFL, NGFR, FOSB, FCGR1BP, HTT, SCGN, NCMAP, CHRND,
USP21, PRELP, PARP9, TIMCC, BBS1, KCNS1, FLOT1, CACNB1, SNX22, RHEB, ASPH, AP1B1, APEX2, ATP2A3, RHO, ACVR1B, COMT, MPO, ESPNL, PTPN14, UBIAD1, MKI67, COA4, TRAF1, MORN1,
R3HDM2, CNN1, CIMIP1, HAND2, GRIK3, RCAN3, BDNF, USF2, SLC16A1, AP2M1, SCRN1, MORC2, NREP, CBLN4, CAMK1, SLFNL1, DPF2, CASP10, PTPRU, IFRD2, ATP6AP1, TMCO4, MCAM, AQP2, INAVA,
FBLN1, SEMA4G, ALDH3A2, CAMK2A, SRF, MFAP4, MYO1E, SNPH, ZNF346, SH2D3C, ZBTB8B, HYCC1, DAB2IP, DAG1, NKAIN4, CSNK1E, LIMD2, ZFAT, YIPF6, TRIM61, DENND6B, CYSLTR2, ZSCAN30, KRT84, LRFN4,
POLDIP2, SPATS2L, SLC28A1, PRSS55, ZBTB4, LIMK2, KCNN1, OCEL1, CHRNG, SLC26A8, TMEM119, CLU, COG5, TCOF1, HEPACAM, SERINC5, XKR8, DGKI, TMEM222, GRM4, SELENOP, NDRG3, RANBP10, KIF1A, TRAK1,
STK10, SPATA31D1, IGFL3

Gene set: hsa-miR-939
microRNA 939. microRNAs (miRNAs) are short (20-24 nt) non-coding RNAs that are involved in post-transcriptional regulation of gene expression in multicellular organisms by affecting both the stability and translation of mRNAs. miRNAs are transcribed by RNA polymerase II as part of capped and polyadenylated primary transcripts (pri-miRNAs) that can be either protein-coding or non-coding. The primary transcript is cleaved by the Drosha ribonuclease III enzyme to produce an approximately 70-nt stem-loop precursor miRNA (pre-miRNA), which is further cleaved by the cytoplasmic Dicer ribonuclease to generate the mature miRNA and antisense miRNA star (miRNA*) products. The mature miRNA is incorporated into a RNA-induced silencing complex (RISC), which recognizes target mRNAs through imperfect base pairing with the miRNA and most commonly results in translational inhibition or destabilization of the target mRNA. The RefSeq represents the predicted microRNA stem-loop. [provided by RefSeq, Sep 2009] (NCBI Entrez Gene Database, 100126351)
Link: http://www.targetscan.org/cgi-bin/targetscan/vert_70/targetscan.cgi?mirg=hsa-miR-939
